# response to folic acid

Organism: Rattus norvegicus
Source: Gene Ontology annotations
Aspect: biological process
Evidence codes: IDA direct assay; IEA electronic annotation; IEP expression pattern; ISO sequence orthology

Any process that results in a change in state or activity of a cell or an organism (in terms of movement, secretion, enzyme production, gene expression, etc.) as a result of a folic acid stimulus.

Genes annotated directly (20):
- Abcg2 (ATP binding cassette subfamily G member 2): involved in, IEP PMID:19552531
- Ascl1 (achaete-scute family bHLH transcription factor 1): involved in, IEP PMID:19001765
- Bche (butyrylcholinesterase): involved in, IDA PMID:16442260
- Bcl2 (BCL2, apoptosis regulator): involved in, IEP PMID:18156304
- Cbs (cystathionine beta synthase): acts upstream of or within, ISO
- Eef2 (eukaryotic translation elongation factor 2): involved in, IEP PMID:12899944
- Gpx1 (glutathione peroxidase 1): involved in, IEP PMID:16251605
- Gsn (gelsolin): involved in, IEP PMID:12899944
- Hspa9 (heat shock protein family A (Hsp70) member 9): involved in, IEP PMID:16251605
- Lrp6 (LDL receptor related protein 6): acts upstream of or within, ISO
- Mgmt (O-6-methylguanine-DNA methyltransferase): involved in, IEP PMID:20051376
- Mog (myelin oligodendrocyte glycoprotein): involved in, IEP PMID:20090312
- Mthfr (methylenetetrahydrofolate reductase): involved in, IEP PMID:15313378
- Nfkbiz (NFKB inhibitor zeta): involved in, IEA; ISO
- Nrf1 (nuclear respiratory factor 1): involved in, IEP PMID:17709439
- Ogg1 (8-oxoguanine DNA glycosylase): involved in, IEP PMID:20051376
- Timp3 (TIMP metallopeptidase inhibitor 3): involved in, IEP PMID:18156304
- Tyms (thymidylate synthetase): involved in, IEP PMID:9528665
- Vegfa (vascular endothelial growth factor A): involved in, IEP PMID:17482424
- Zfp354a (zinc finger protein 354A): involved in, IEP PMID:8382778

Further genes annotated to more specific terms (2):
- Folr1 (folate receptor alpha)
- Folr2 (folate receptor beta)

Identifier: GO:0051593
Synonyms: cellular response to folate; cellular response to vitamin B9
Parent terms: is a response to vitamin; is a response to nitrogen compound; is a response to oxygen-containing compound
Child terms with annotated genes: cellular response to folic acid (2)
